# purine nucleobase catabolic process

Organism: Escherichia coli K-12
Source: Gene Ontology annotations
Aspect: biological process
Evidence codes: IBA biological aspect of ancestor; IEA electronic annotation

The chemical reactions and pathways resulting in the breakdown of purine nucleobases, one of the two classes of nitrogen-containing ring compounds found in DNA and RNA, which include adenine and guanine.

Genes annotated directly (3):
- allB (allantoinase): involved in, IBA
- allE ((S)-ureidoglycine aminohydrolase): involved in, IBA
- allA (ureidoglycolate lyase): involved in, IEA

Further genes annotated to more specific terms (5):
- adeD (adenine deaminase)
- guaD (guanine deaminase)
- xdhA (putative xanthine dehydrogenase molybdenum-binding subunit XdhA)
- xdhB (putative xanthine dehydrogenase FAD-binding subunit XdhB)
- xdhC (putative xanthine dehydrogenase)

Identifier: GO:0006145
Synonyms: purine base breakdown; purine base catabolic process; purine base catabolism; purine base degradation
Parent terms: is a purine nucleobase metabolic process; is a nucleobase catabolic process; is a purine-containing compound catabolic process
Child terms with annotated genes: adenine catabolic process (1); guanine catabolic process (1); hypoxanthine catabolic process (3)
